GO term: dGTP catabolic process
Species: Sus scrofa
Database: Gene Ontology annotations
Description: The chemical reactions and pathways resulting in the breakdown of dGTP, guanosine triphosphate.
Identifier: GO:0006203
Synonyms: dGTP breakdown; dGTP catabolism; dGTP degradation
Parent terms: is a purine deoxyribonucleotide catabolic process; is a deoxyribonucleoside triphosphate catabolic process; is a purine deoxyribonucleoside triphosphate catabolic process; is a dGTP metabolic process
Aspect: biological process
Evidence codes: IBA biological aspect of ancestor; IEA electronic annotation

Genes annotated directly (2):
- NUDT15 (nudix hydrolase 15): involved in, IBA; IEA
- SAMHD1 (SAM and HD domain containing deoxynucleoside triphosphate triphosphohydrolase 1): involved in, IBA; IEA
